# radioulnar synostosis

Organism: Mus musculus
Source: Alliance of Genome Resources disease annotations
Evidence codes: IEA electronic annotation

Associated genes (2):
- Hoxa11 (homeobox A11): implicated via orthology, IEA based on HOXA11 (Hsa)
- Smad6 (SMAD family member 6): implicated via orthology, IEA based on SMAD6 (Hsa)

Identifier: DOID:9827
Parent terms: is a physical disorder; is a synostosis
